# enhanced NMDA-mediated synaptic currents

Organism: Rattus norvegicus
Source: Rat Genome Database, Mammalian Phenotype annotations

increase in the measured amplitude, current density or duration of response to stimulation of NMDA receptors

Genes whose perturbation gives this phenotype (1):
- Shank2 (SH3 and multiple ankyrin repeat domains 2): PMID:29970986

Identifier: MP:0003234
Parent terms: is a abnormal NMDA-mediated synaptic currents
